# alpha-ketoglutarate-dependent xanthine dioxygenase activity

Organism: Schizosaccharomyces pombe
Source: Gene Ontology annotations
Aspect: molecular function
Evidence codes: IBA biological aspect of ancestor; IDA direct assay; IEA electronic annotation

Catalysis of the reaction: xanthine + 2-oxoglutarate + O2 = urate + succinate + CO2.

Genes annotated directly (1):
- xan1 (alpha-ketoglutarate-dependent xanthine dioxygenase Xan1): enables, IDA PMID:15948966; IEA; IBA

Identifier: GO:0097641
Synonyms: 2-oxoglutarate-dependent xanthine dioxygenase activity
Parent terms: is a 2-oxoglutarate-dependent dioxygenase activity
